Organism: Homo sapiens
Source: Enrichr library Rare Diseases GeneRIF ARCHS4 Predictions
Set type: genes associated with a disease
Resource: https://www.ncbi.nlm.nih.gov/gene/about-generif

Genes (200):
ENTPD5, CLCA1, ALDH3A2, PALM2AKAP2, ACE, EXOC6B, CYP4F2, ISX, GUCA2A, PTPN13, A1CF, GBA3, MYO5B, HNF4G, NR1I2, OTC, HEPH, PC, ALDH2, CYP2C18, AOC1, EPB41L4B, MYORG, APOBEC1, ALDH4A1,
SLC5A1, SERPINF1, CES1, MAOA, AOC3, MYO1A, SH3D19, GATM, MUC17, XPNPEP2, SLC39A14, CLRN3, BTNL3, SLC5A12, ARHGAP42, SLC23A1, UGT2B7, GPD1, SPTBN1, TMT1A, SLC7A9, SLC2A2, GUCY2C, SLC39A5, CDHR2,
CUBN, ITGA7, RP11-903H12.5, ACOX1, FABP4, LAMB1, MOGAT2, AKR7A3, NEBL, ATRN, SLC10A2, TMIGD1, SELENOP, MEP1A, ACO1, PALMD, ARHGEF12, CES2, MTTP, TNS1, PBLD, SUCLG2, ALDOB, CYP2J2, SIK2,
CREB3L3, PANK3, C1S, SLC1A1, DPEP1, TJP1, ADH1B, NR1H4, MTUS1, CYP4F12, FABP1, PTPRH, C1orf115, NCKAP1, MEP1B, GSTA1, MYO1D, CAPN5, PCK1, MMP15, SI, MTARC2, SLC13A2, TM9SF3, CDH17,
PTPRM, SORBS1, MUC3A, TRARG1, NEURL1B, HNF4A, ENPEP, TSKU, ACSL5, AQP1, SEC16B, USH1C, HKDC1, ACSM5, VIL1, CHRDL1, AQP7, FMO5, LIFR, PDGFRA, CPO, ECM2, CTNND1, PLIN1, ZNF664,
NAT2, HGD, ADH1C, BOK, TSPAN8, RETSAT, ACE2, SLC28A1, AFDN, HHLA2, FABP2, EIF4EBP2, KRT20, NEO1, UGT2A3, NFE2L1, CDC42BPB, CDHR5, LPL, LIPE, ZG16, TNS2, ACACB, CIDEC, C14orf180,
ADIPOQ, FERMT2, CHP2, PLEKHG6, PRR15L, SLC51B, PROS1, SLC6A19, ACSS2, EPCAM, TJP2, FABP6, ANO6, CTNNA1, GPAM, EPS8L3, WDFY3, RBP2, AADAC, C4A, KIAA1671, CGN, SLC5A9, TMEM37, SEMA3G,
ADGRG7, PLS1, PLA2G12B, CGNL1, STBD1, SLC22A23, GSN, GNA11, ADCY6, LGALS4, PRAP1, ITLN2, CMTM4, KHK, SLC46A3, SYNPO, MATN2, RNF128, GLUD1, PRXL2A, EPHX1, ACOX2, EPAS1, ACSS3, PLIN4

Set: Norrie disease
